PIP2(18:3(6Z,9Z,12Z)/18:0)
Homo sapiens, Harmonizome dataset HMDB Metabolites of Enzymes

Link: http://www.hmdb.ca/metabolites/HMDB10108
Set type: metabolite
Association: protein-metabolite associations by manual literature curation
Measurement: association by literature curation

Genes (80):
- ASAP1 (ArfGAP with SH3 domain, ankyrin repeat and PH domain 1)
- PIK3CA (phosphatidylinositol-4,5-bisphosphate 3-kinase catalytic subunit alpha)
- PIGN (phosphatidylinositol glycan anchor biosynthesis class N)
- PLSCR5 (phospholipid scramblase family member 5)
- PIGQ (phosphatidylinositol glycan anchor biosynthesis class Q)
- PITPNB (phosphatidylinositol transfer protein beta)
- PITPNM3 (PITPNM family member 3)
- ATP8B4 (ATPase phospholipid transporting 8B4 (putative))
- ATP8B1 (ATPase phospholipid transporting 8B1)
- PIGL (phosphatidylinositol glycan anchor biosynthesis class L)
- PLCH2 (phospholipase C eta 2)
- PLCD1 (phospholipase C delta 1)
- PIGT (phosphatidylinositol glycan anchor biosynthesis class T)
- PIGZ (phosphatidylinositol glycan anchor biosynthesis class Z (Gwada blood group))
- INPPL1 (inositol polyphosphate phosphatase like 1)
- ATP9A (ATPase phospholipid transporting 9A)
- PLSCR4 (phospholipid scramblase 4)
- PLCXD3 (phosphatidylinositol specific phospholipase C X domain containing 3)
- PIGC (phosphatidylinositol glycan anchor biosynthesis class C)
- ATP8B3 (ATPase phospholipid transporting 8B3)
- PIGY (phosphatidylinositol glycan anchor biosynthesis class Y)
- ACAP1 (ArfGAP with coiled-coil, ankyrin repeat and PH domains 1)
- PLCB2 (phospholipase C beta 2)
- PIGW (phosphatidylinositol glycan anchor biosynthesis class W)
- PIGO (phosphatidylinositol glycan anchor biosynthesis class O)
- PLCXD1 (phosphatidylinositol specific phospholipase C X domain containing 1)
- ATP8A1 (ATPase phospholipid transporting 8A1)
- ATP8A2 (ATPase phospholipid transporting 8A2)
- PISD (phosphatidylserine decarboxylase)
- PIGX (phosphatidylinositol glycan anchor biosynthesis class X)
- PIK3C3 (phosphatidylinositol 3-kinase catalytic subunit type 3)
- TPTE2 (transmembrane phosphoinositide 3-phosphatase and tensin homolog 2)
- PIGV (phosphatidylinositol glycan anchor biosynthesis class V)
- PLCZ1 (phospholipase C zeta 1)
- PIGM (phosphatidylinositol glycan anchor biosynthesis class M)
- PIGH (phosphatidylinositol glycan anchor biosynthesis class H)
- PLSCR3 (phospholipid scramblase 3)
- ATP11B (ATPase phospholipid transporting 11B (putative))
- PREX1 (phosphatidylinositol-3,4,5-trisphosphate dependent Rac exchange factor 1)
- PLCD4 (phospholipase C delta 4)
- PLSCR1 (phospholipid scramblase 1)
- PIK3CD (phosphatidylinositol-4,5-bisphosphate 3-kinase catalytic subunit delta)
- PIGG (phosphatidylinositol glycan anchor biosynthesis class G (EMM blood group))
- PIGA (phosphatidylinositol glycan anchor biosynthesis class A)
- ATP11A (ATPase phospholipid transporting 11A)
- PLCE1 (phospholipase C epsilon 1)
- PIP4P2 (phosphatidylinositol-4,5-bisphosphate 4-phosphatase 2)
- PIGB (phosphatidylinositol glycan anchor biosynthesis class B)
- PITPNC1 (phosphatidylinositol transfer protein cytoplasmic 1)
- PIGU (phosphatidylinositol glycan anchor biosynthesis class U)
- PLCH1 (phospholipase C eta 1)
- PITPNA (phosphatidylinositol transfer protein alpha)
- ATP10A (ATPase phospholipid transporting 10A (putative))
- CAVIN2 (caveolae associated protein 2)
- PLTP (phospholipid transfer protein)
- PLSCR2 (phospholipid scramblase 2)
- PLCXD2 (phosphatidylinositol specific phospholipase C X domain containing 2)
- PTDSS1 (phosphatidylserine synthase 1)
- PLA1A (phospholipase A1 member A)
- PIGS (phosphatidylinositol glycan anchor biosynthesis class S)
- PIGF (phosphatidylinositol glycan anchor biosynthesis class F)
- PLCB3 (phospholipase C beta 3)
- PLCB1 (phospholipase C beta 1)
- PLCB4 (phospholipase C beta 4)
- PITPNM2 (phosphatidylinositol transfer protein membrane associated 2)
- PIP4P1 (phosphatidylinositol-4,5-bisphosphate 4-phosphatase 1)
- ATP10B (ATPase phospholipid transporting 10B (putative))
- ATP10D (ATPase phospholipid transporting 10D (putative))
- PLEKHA8 (pleckstrin homology domain containing A8)
- PLCD3 (phospholipase C delta 3)
- PTDSS2 (phosphatidylserine synthase 2)
- PLCG2 (phospholipase C gamma 2)
- PLCG1 (phospholipase C gamma 1)
- PIK3CB (phosphatidylinositol-4,5-bisphosphate 3-kinase catalytic subunit beta)
- PITPNM1 (phosphatidylinositol transfer protein membrane associated 1)
- PIK3CG (phosphatidylinositol-4,5-bisphosphate 3-kinase catalytic subunit gamma)
- INPP5D (inositol polyphosphate-5-phosphatase D)
- PTEN (phosphatase and tensin homolog)
- ATP11C (ATPase phospholipid transporting 11C (ATP11C blood group))
- ATP8B2 (ATPase phospholipid transporting 8B2)
